IL2
Homo sapiens, NetPath, Enrichment Map gene sets

Genes (61):
IL2 LCK FYN RAF1 PLCB1 IL2RA MAPK8 PTPN11 CRKL FOXO3 MAP2K1 JAK1 CCNE1 PTK2B JUN SHB IL2RB JAK3 EIF4E TERT NR3C1 RPS6 STAT5B MAPK3 IL15
STAT4 MAPK1 YBX1 SGK1 BCL2 MAPK14 STAM2 IL2RG GRB2 PIK3R1 NMI PIK3R3 SOCS3 ETS2 CRK PIK3CD SHC1 NFKB1 RELA ATF2 CBL VAV1 PTPN6 GAB2 LYN
PRKCZ EIF3B SOS1 PIK3R2 MTOR PIK3CA MAP2K2 EIF4EBP1 IRS1 CDK2 CREB1
